# intermediate uveitis

Organism: Rattus norvegicus
Source: Alliance of Genome Resources disease annotations
Evidence codes: IEA electronic annotation

Inflammation of the pars plana, ciliary body, and adjacent structures.

Associated genes (3):
- Il10 (interleukin 10): marker via orthology, IEA based on IL10 (Hsa)
- Ccr2 (C-C motif chemokine receptor 2): implicated via orthology, IEA based on CCR2 (Hsa)
- Tnf (tumor necrosis factor): implicated via orthology, IEA based on TNF (Hsa)

Identifier: DOID:12732
Synonyms: chronic cyclitis; peripheral uveoretinitis
Parent terms: is a uveitis
